# GO0004896 cytokine receptor activity

Organism: Homo sapiens
Source: miEAA, miRWalk GO mature

microRNAs (21):
hsa-miR-708-3p hsa-miR-150-5p hsa-miR-346 hsa-let-7f-5p hsa-miR-98-5p hsa-miR-192-5p hsa-let-7d-5p hsa-miR-7-5p hsa-miR-26b-5p hsa-miR-148b-3p hsa-let-7a-5p hsa-miR-324-3p hsa-miR-215-5p hsa-miR-155-5p hsa-miR-151a-5p hsa-miR-625-5p hsa-miR-28-5p hsa-miR-877-5p hsa-let-7c-5p hsa-let-7e-5p hsa-miR-335-5p
